Organism: Homo sapiens
Source: Gene Ontology annotations
Aspect: molecular function
Evidence codes: IBA biological aspect of ancestor; IDA direct assay; IEA electronic annotation; TAS traceable author statement

Genes annotated directly (2):
- PPT2 (palmitoyl-protein thioesterase 2): enables, IDA PMID:10417332; IDA PMID:9341199; TAS; IEA; 1 more
- PPT1 (palmitoyl-protein thioesterase 1): enables, IEA

Further genes annotated to more specific terms (13):
- LYPLA1 (lysophospholipase 1)
- CLN5 (CLN5 lysosomal BMP synthase)
- CPT1C (carnitine palmitoyltransferase 1C)
- LYPLAL1 (lysophospholipase like 1)
- DESI2 (desumoylating isopeptidase 2)
- DESI1 (desumoylating isopeptidase 1)
- ABHD12 (abhydrolase domain containing 12, lysophospholipase)
- ABHD17B (abhydrolase domain containing 17B, depalmitoylase)
- LYPLA2 (lysophospholipase 2)
- ABHD17C (abhydrolase domain containing 17C, depalmitoylase)
- ABHD17A (abhydrolase domain containing 17A, depalmitoylase)
- ABHD10 (abhydrolase domain containing 10, depalmitoylase)
- ABHD13 (abhydrolase domain containing 13)

GO term: palmitoyl hydrolase activity
Catalysis of a hydrolase reaction that removes a palmitoyl moiety from some substrate.
Identifier: GO:0098599
Parent terms: is a hydrolase activity
Child terms with annotated genes: palmitoyl-(protein) hydrolase activity (14)
